Organism: Mus musculus
Source: Enrichr library ENCODE Histone Modifications 2015
Set type: genes marked by a histone modification in a cell type, from ChIP-seq
Resource: http://genome.ucsc.edu/ENCODE/downloads.html

Genes (2000):
0610040F04Rik, 1700001L05Rik, 1700008O03Rik, 1700010I14Rik, 1700012D01Rik, 1700013G24Rik, 1700016H13Rik, 1700017J07Rik, 1700020N18Rik, 1700024G13Rik, 1700025C18Rik, 1700030A11Rik, 1700092C10Rik, 1700108J01Rik, 1810007C17Rik, 1810012K16Rik, 1810034E14Rik, 2210409D07Rik, 2210420H20Rik, 2310016D03Rik, 2310030G06Rik, 2310034G01Rik, 2310069B03Rik, 2310069G16Rik, 2410004I01Rik,
2610028E06Rik, 2700069I18Rik, 2700070H01Rik, 2900052N01Rik, 3100003L05Rik, 3300005D01Rik, 4921536K21Rik, 4930413G21Rik, 4930444P10Rik, 4930452G13Rik, 4930453L07Rik, 4930455C13Rik, 4930455D15Rik, 4930470P17Rik, 4930474N09Rik, 4930480M12Rik, 4930511M06Rik, 4930520O04Rik, 4930523C07Rik, 4930543E12Rik, 4930556N09Rik, 4930558J18Rik, 4930568G15Rik, 4930579F01Rik, 4930583K01Rik,
4931408D14Rik, 4931419H13Rik, 4932413F04Rik, 4933402D24Rik, 4933408N05Rik, 4933427I22Rik, 4933432I09Rik, 4933433G15Rik, 4933436E23Rik, 4933439K11Rik, 5033404E19Rik, Grp, 7530416G11Rik, 8430437L04Rik, 9030204H09Rik, 9230102K24Rik, 9330159F19Rik, 9430014N10Rik, 9430021M05Rik, 9530052E02Rik, 9530080O11Rik, 9630028B13Rik, 9830166K06Rik, 9930012K11Rik, A230020J21Rik,
A2m, A330023F24Rik, A330040F15Rik, A330070K13Rik, A330076H08Rik, A530065N20Rik, A730043L09Rik, A830009L08Rik, A930011G23Rik, A930016O22Rik, A930018P22Rik, AA387883, AA414768, AA986860, Aadat, Aass, AB124611, Abca1, Abca14, Abca5, Abcb1b, Abcc4, Abcc9, Abr, Acads,
Acan, Acat3, Acbd7, Acot11, Acot6, Acp3, Acsf3, Acsl1, Acsm5, Acss3, Actn2, Actn3, Actrt3, Acy3, Acyp2, Adam3, Adam32, Adamts14, Adamtsl1, Adamtsl5, Adap2, Adat2, Adcy4, Adcy7, Adgb,
Adgrf2, Adgrg3, Adgrl4, Adgrv1, Adipor2, Adm2, Adra1d, Adra2b, Adrb2, Aebp1, AF357399, Afap1l2, Afdn, Aff4, Agbl2, Agtr1b, AI507597, AI597479, Aifm3, Aire, Airn, Ak3, Ak7, Akain1, Akap19,
Akap5, Akip1, Akr1b8, Aldh1a3, Aldh2, Aldh5a1, Alkal1, Alkal2, Alkbh3, Alox12b, Alox15, Alpk1, Als2cl, Altre, Alx1, Amdhd1, Amer3, Amigo3, Ang, Angptl1, Ankef1, Ankfn1, Ankmy1, Ankrd13d, Ankrd29,
Ankrd37, Ankrd48, Ankrd55, Ankrd60, Anln, Ano3, Ano5, Ano9, Anpep, Anxa3, Anxa4, Aox1, Aox3, Ap1s3, Ap3b2, Apbb1ip, Apela, Aplnr, Apobec1, Apobec4, Aqp1, Aqp3, Aqp9, Ar, Arap3,
Areg, Arg1, Arhgap25, Arhgap28, Arhgap31, Arhgap4, Arhgap42, Arhgef1, Arhgef16, Arhgef2, Arhgef26, Arhgef28, Arhgef3, Arl4d, Armc2, Arpin, Arsj, Art1, Art4, Dok1, Art5, Arx, Asb15, Asic3, Asl, Asphd1,
Asprv1, Ass1, Astn1, Atcayos, Atg16l2, Atoh1, Atoh7, Atp10d, Atp11a, Atp12a, Atp13a4, Atp2a3, Atp2b3, Atp2c2, Atp5pb, Atp6v1b1, Atp6v1c2, Atp7b, Atp8b3, Atp8b5, Atp9a, Atpaf1, AU022793, Aven, Avpr1b,
B020018J22Rik, B230323A14Rik, B3galt5, B3gat1, B3gnt3, B3gnt4, B3gnt5, B3gnt8, B430010I23Rik, B4galnt2, B4galnt3, Baiap2l1, Baiap3, Bambi-ps1, Batf, BB031773, BC021891, BC048562, BC051628, BC055111, BC061194, Bcam, Bcas3os2, Bcat1, Bcat2,
Bche, Bcl3, Bco1, Becn1, Bgn, Bicd1, Bik, Birc7, Blvra, Bmp4, Bmp5, Bmp8b, Bnc2, Boll, Bpifb5, Bspry, Bsx, Btbd16, Btbd2, Btla, Bub1b, Bud13, C130083M11Rik, C1qtnf3, C1qtnf5,
C2cd4b, C630031E19Rik, Ca13, Ca9, Hpca, Cacna1c, Cacna2d3, Cacnb2, Cacnb4, Cacng7, Cacng8, Calb2, Calca, Calml4, Caln1, Camk2a, Camsap3, Capn12, Capza1, Card10, Carinh, Carmn, Cars2, Casd1, Castor1,
Cav2, Cbfa2t3, Cbs, Cc2d1a, Ccdc149, Ccdc24, Ccdc57, Ccdc71l, Ccdc8, Ccdc81, Ccdc92b, Ccdc9b, Ccer2, Ccin, Cckbr, Ccl2, Ccna1, Ccnd3, Ccno, Ccs, Ccsap, Cd40, Cd46, Cda, Cdc42bpg,
Cdc42ep1, Cdc42ep5, Cdcp1, Cdcp2, Cdh20, Cdhr1, Cdk15, Cdkl1, Cds1, Cebpa, Celf2, Celrr, Celsr1, Cend1, Cep170, Cep55, Cers6, Cfap100, Cfap144, Cfap157, Cfap161, Cfap206, Cfap263, Cfap43, Cfap45,
Cfap52, Cfap70, Cfap90, Cfap91, Cfap95, Cftr, Cgref1, Ch25h, Chchd1, Chd3, Chdh, Chi3l1, Chmp4c, Chp2, Chrnb4, Chst12, Chst13, Chst5, Cib2, Cibar1, Cidea, Cimap1c, Cimip6, Cisd3, Clcn7,
Cldn11, Cldn22, Cldn9, Clec2m, Clip4, Clxn, Clybl, Cmklr1, Cmklr2, Cmtm3, Cnfn, Cnih1, Cnn2, Cntn4, Cntn6, Cntnap3, Cntnap5b, Cog5, Col14a1, Col1a2, Col22a1, Col27a1, Col4a1, Col4a2, Col4a3,
Col4a4, Col5a3, Col6a1, Col6a6, Colq, Cox4i2, Cox7a1, Coxfa4l3, Cpm, Cpne5, Cpne7, Cpne8, Cpq, Cpsf4l, Cpsf6, Crb1, Crb3, Creb3l1, Creb3l4, Crhr1, Crhr2, Crip1, Crispld1, Crppa, Cryba1,
Cryba2, Crygb, Crygc, Crygn, Csgalnact1, Csmd3, Csrp3, Ctbs, Scp2, Ctf1, Cth, Ctps2, Ctsa, Ctsc, Ctsw, Ctxn3, Ctxnd1, Cubn, Cutal, Cwh43, Cxcl1, Cxcl10, Cxcl11, Cxcl12, Cxcl3,
Cxcr2, Cyb561d1, Cyb5r2, Ahrr, Cyp27a1, Cyp2j13, Cyp2j6, Cyp2j9, Cyp2r1, Cyp2s1, Cyp2u1, Cyp4f13, Cyp4f15, Cyp4x1, Cyp7b1, Cytl1, D130043K22Rik, D230030E09Rik, D630039A03Rik, D630041G03Rik, D7Ertd443e, D930020B18Rik, Dab2ip, Dapk2, Dapl1,
Dapp1, Dars1, Daw1, Dbhos, Dbr1, Dbx1, Dcaf10, Dcbld1, Dcdc2b, Dclk1, Dcst1, Ddrgk1, Ddx25, Ddx43, Ddx60, Def6, Cr2, Dele1, Dennd11, Dennd2c, Dennd3, Dennd6a, Depdc7, Derl3, Deup1,
Dgcr6, Dgka, Dhrs11, Dhrs13, Dhx40, Dio1, Dip2c, Dipk1c, Diras1, Disc1, Dkk1, Dkk2, Dkkl1, Dlg2, Dlg5, Dlx4, Dmbx1, Dmc1, Dmrta2, Dmtn, Dnaaf11, Dnaaf4, Dnaaf9, Dnah10, Dnah5,
Dnah6, Dnah7a, Dnaja4, Dnajb3, Dnajc15, Dnajc25, Dnm3, Doc2b, Dock6, Dok5, Dok6, Dpp8, Dpyd, Dpys, Dram1, Drc1, Drc11, Drc2, Drc8, Drd2, Drd5, Dsc3, Dscam, Dsg2, Dtd1,
Dtd2, Dtna, Dtnbp1, Dus4l, Dusp12, Dusp18, Dusp28, Dvl3, Dydc1, Dyrk1a, Dyrk4, E030011O05Rik, E030013I19Rik, E130018N17Rik, Ebpl, Eci3, Ecrg4, Edn1, Edn2, Eefsec, Efcab6, Efemp1, Efhc1, Efhd1, Egfem1,
Egfl6, Egr3, Ehd2, Lbp, Ehhadh, Elac1, Elavl2, Elf1, Ell3, Elmo1, Elmo3, Elmod2, Elovl1, Elovl3, Emc9, Eml2, Emp1, Emp2, Enpep, Enpp1, Epb41, Epb41l4a, Epcip, Epha10, Epha6, Ephx2,
Ephx3, Ephx4, Epm2a, Eps8l2, Epo, Eras, Ereg, Erfe, Ermap, Ern2, Espn, Esrp1, Esrrb, Ets1, Eva1c, Evpl, Exoc3l4, Exph5, Eya1, F11r, F2rl2, F5, Fa2h, Fads6, Fah,
Fam107a, Fam110d, Fam114a1, Fam151b, Fam171a1, Fam184b, Fam217a, Fam217b, Fam221b, Fam246a, Fam78a, Fam89a, Fanca, Fanci, Fancl, Far2, Fas, Fbln5, Fbln7, Fbn2, Fbxl21, Fbxl8, Fbxo17, Fbxo21, Fbxo31,
Fbxo39, Fbxo4, Fbxo43, Fbxw7, Fdx2, Ferd3l, Fgf15, Fgf2, Fgf21, Fgf23, Fgfbp3, Fgfr4, Fgl2, Filip1, Fitm1, Flt1, Flvcr2, Fmo5, Fmod, Fndc5, Fos, Fosb, Fosl2, Foxa1, Foxb1,
Foxd2os, Foxi3, Foxn4, Foxo3, Frem3, Frmd3, Frmpd1os, Fsip1, Fstl1, Ftx, Fut8, Fxyd5, Fyb2, Fzd6, G630093K05Rik, G6pc2, Gabpb1, Gabrb2, Gabrb3, Gabre, Gabrq, Gad1os, Gal, Gal3st1, Galnt11,
Galnt15, Galnt17, Galr1, Gapvd1, Garin1a, Garin1b, Garnl3, Gas2, Gas5, Gata3os, Gata4, Gatm, Gbp3, Gbx1, Gca, Gdf6, Gdf7, Gemin7, Gfra2, Gga3, Ggact, Ggn, Ggt5, Ghdc, Ghrh,
Gipc3, Gipr, Gjd2, Gjd2os, Glb1l2, Gldn, Glmp, Glrb, Gls2, Glt6d2, Glt8d2, Gm10046, Gm10190, Gm10415, Gm10532, Gm10649, Gm11110, Gm11190, Gm11201, Gm11346, Gm11696, Gm12830, Gm13497, Gm13629, Gm14204,
Gm14812, Gm14858, Gm15997, Gm1653, Gm16677, Gm19466, Gm19782, Gm20324, Gm20556, Gm20597, Gm20754, Gm266, Gm3646, Gm3716, Gm4265, Gm4890, Gm5087, Gm5095, Gm5111, Gm5134, Gm5878, Gm6936, Gm7457, Gm7538, Gm9895,
Gmfg, Gnb3, Gne, Gng11, Gng13, Gng7, Gng8, Gngt2, Gnmt, Gnpda1, Gpat3, Gpcpd1, Gpd1, Gpr101, Gpr139, Gpr156, Gpr160, Gpr165, Gpr173, Gpr176, Gpr4, Gpr6, Gpr61, Gpr68, Gpr83,
Gprasp3, Gramd1b, Grb10, Grb14, Greb1l, Grem2, Grin1os, Grm3, Grtp1, Gsap, Gsdmd, Gsn, Gstm2, Gstm4, Gsto1, Gstp1, Gtf2a1l, Gucy2c, Gulo, Gusb, Gsr, Gyg1, H19, H1f10, H2-Eb2,
H2-K1, H2-Q1, H2-Q10, H2-Q4, Haao, Has3, Hcar1, Hdac10, Hdac7, Hdx, Hebp1, Hdc, Helz2, Henmt1, Hes3, Hexd, Hfm1, Hif3a, Hipk2, Hkdc1, Hlx, Hmgb4, Hmgcs2, Hmox1, Hnrnpdl,
Hoatz, Hoga1, Hopx, Hormad2, Hoxa11os, Hoxa13, Hoxa6, Hoxb1, Hoxc10, Hoxc13, Hoxd1, Hoxd3os1, Hoxd8, Hpgds, Hpse2, Hrh1, Hrk, Hs3st2, Hs3st6, Hs6st2, Hsd17b11, Hsd17b4, Hsf4, Hspa1l, Hspb3,
Hspb6, Hspbap1, Htatip2, Htr1f, Htr2c, Htr7, Htra1, Hvcn1, Hyal1, Hydin, Hyi, Ibsp, Ica1, Ica1l, Icosl, Ifi44l, Ifitm2, Ifitm3, Ifnlr1, Igbp1b, Igf1r, Igfbp1, Igfbp2, Il10ra, Il10rb,
Il11ra1, Il12rb2, Il17b, Il17d, Il17rb, Il17rc, Il20ra, Il25, Il27ra, Il6ra, Ildr1, Impact, Ino80e, Inpp1, Inpp5j, Insl6, Ints15, Iqub, Irak2, Irak3, Irf1, Irf6, Irf8, Irf9, Irx1,
Isl1, Isoc2a, Itga1, Itgb6, Itgbl1, Itm2a, Itpka, Itpr2, Jhy, Jph2, Jrk, Kazald1, Kcna5, Kcnb1, Kcnc2, Kcng3, Kcng4, Kcnh1, Kcnh6, Kcnh7, Kcnh8, Kcnip2, Kcnj10, Kcnj13, Kcnj3,
Kcnj5, Kcnj6, Kcnj9, Kcnk12, Kcnk2, Kcnk6, Kcnn4, Kdm6b, Khdrbs2, Kidins220, Kif17, Kif19a, Kif3a, Kirrel2, Kis2, Klb, Klc3, Klhdc8b, Klhl23, Klhl26, Klhl32, Krt17, Krt18, Krt222, Krt7,
Krt75, Krt77, Krt80, Krtap14, Ky, L3mbtl1, L3mbtl3, Lacc1, Lactbl1, Lamb2, Lamc3, Lamtor5, Lbhd2, Ldoc1, Lemd1, Lgals7, Lgalsl, Lgi2, Lgi3, Lgi4, Lhfpl5, Lhpp, Lhx4, Lhx5, Liat1,
Limd2, Lims2, Lingo3, Liph, Lipt2, Litaf, Lix1, Llgl2, Lmo3, Lmod2, Lmtk2, LOC100503496, LOC100504608, LOC666331, Lpar3, Lrch3, Lrif1, Lrrc10b, Lrrc25, Lrrc38, Lrrc7, Lrrc8e, Lrrd1, Lrrk1, Lrrn4cl,
Lrrtm1, Lrtm1, Lsm14a, Lsr, Lta, Lum, Luzp1, Ly75, Ly86, Lypd4, Lypd6, Lysmd2, Lyve1, Madcam1, Mamstr, Man2b1, Man2b2, Mansc1, Maob, Map2, Map3k5, Map3k6, Map4k1, Gck, Map4k2, Map6d1,
Map7d2, Mapk12, Mast3, Matk, Mboat1, Mc3r, Mcat, Mccc1os, Mcm8, Mcoln3, Mctp2, Mdh1b, Mdm2, Me3, Mef2b, Meiob, Meltf, Metap1d, Mettl5, Mfrp, Mfsd2a, Mfsd2b, Mfsd6, Mfsd6l, Mgarp,
Mgmt, Mgp, Mid1, Minar2, Mir1199, Mir1224, Mir128-2, Mir135b, Mir152, Mir17, Mir18, Mir181b-1, Mir183, Mir187, Mir191, Mir1936, MIR1940, Mir1956, Mir199a-1, Mir23a, Mir27a, Mir3058, Mir3072, Mir3075, Mir3085,
Mir3107, Mir3108, Mir34b, Mir3971, Mir410, Mir483, Mir5114, Mir5121, Mir5133, Mir688, Mir721, Mir9-1, Mir99ahg, Mirlet7i, Miso1, Mixl1, Mkx, Mlph, Mmp28, Mob3a, Mobp, Morn4, Mov10, Moxd1, Pfn2,
Mpv17l, Mroh5, Mrpl16, Mrpl53, Mrps2, Mrps21, Msl3l2, Msra, Msrb1, Msrb2, Msrb3, Mt2, Mtfp1, Mtfr1, Mthfd1l, Mtif2, Mtln, Mtmr7, Mtnr1a, Mtus2, Mybpc1, Myd88, Myh11, Myl9, Mylk3,
Myo1d, Myo1h, Myo3a, Myo3b, Myo5a, Myo5b, Myog, Myzap, N28178, N4bp2l1, Naalad2, Nadk, Naglu, Naif1, Nav3, Nbea, Ncald, Ncam1, Ncam2, Ncan, Ncmap, Nebl, Nefl, Nek5, Neu3,
Neurod4, Nrf1, Nfia, Nipal1, Nipal4, Nkain2, Nkapl, Nkx2-2os, Nkx2-6, Nkx3-1, Nlgn1, Nmbr, Nmnat2, Nmrk1, Nmu, Nmur2, Nod1, Nol3, Nos3, Nova1, Noxa1, Npas4, Nphs1os, Nphs2, Npl,
Nppb, Npr1, Npw, Npy, Npy5r, Nqo1, Nr1d1, Nr2c1, Nr3c1, Nr3c2, Nr4a2, Tec, Nrgn, Nrip3, Nron, Nt5c1a, Nt5c2, Nt5dc1, Nthl1, Nubpl, Nudt22, Nup62cl, Nup93, Nupr1, Oacyl,
Oas1c, Oca2, Odad2, Odad4, Ogfod3, Olfm4, Olfml1, Olfml2a, Omg, Omp, Oprd1, Oprm1, Optc, Optn, Orai3, Osbp2, Osgin1, Osmr, Otog, Otor, Ovca2, Ovol1, Oxct2b, Oxsm, P2rx2,
P2rx4, P2rx5, P2rx6, P2ry2, P3h2, Padi1, Padi2, Pak2, Pakap, Palm, Palm3, Pamr1, Panx3, Papolb, Papss2, Paqr5, Paqr9, Pard6g, Parp12, Parp14, Parp4, Parvb, Pcdh15, Pcid2, Pcsk1n,
Pcsk9, Pcyt1b, Pde1a, Pde4a, Pdgfc, Pdgfrb, Pdia6, Pdk4, Pds5b, Pdxk-ps, Pdzd2, Pdzk1ip1, Pear1, Per3, Perp, Pex11g, Pfn3, Pgam2, Pgcka1, Pggt1b, Pgm2, Pgm5, Pgpep1l, Pgr15l, Phactr2,
Phax, Phtf1, Phtf1os, Pi16, Pi4k2b, Pias3, Pidd1, Pierce1, Pik3ap1, Pik3r5, Pip5kl1, Pitpnm3, Pitx2, Pitx3, Pkd2l1, Pkp1, Pkp2, Pla2g3, Pla2g4a, Pla2g7, Plaat5, Platr22, Plaur, Plcb3, Plcd1,
Plcd4, Pld4, Plek2, Plekhg6, Plekhh1, Plekhh2, Plk2, Plk5, Plpp4, Plscr1, Plxdc1, Ccn3, Plxna4os1, Pm20d1, Pm20d2, Pmaip1, Pnp, Pnpla1, Pnpla7, Polr2f, Polr3gl, Pomc, Pon2, Popdc1, Popdc2,
Postn, Pou2af3, Pou2f3, Ppa2, Ppara, Ppard, Ppargc1a, Ppef2, Ppfia4, Ppfibp2, Ppm1m, Ppp1r14a, Ppp1r14c, Ppp1r17, Ppp1r1c, Ppp1r2, Ppp1r36, Ppp1r3d, Ppp1r3e, Ppp1r42, Ppp2r2b, Ppp2r2cos, Ppp2r5c, Ppp3cc, Ppp6r2,
Prdm13, Prdm5, Prelid2, Prex2, Prickle3, Prkag2, Prkag3, Prkcg, Prkcz, Rax, Procr, Prodh, Prom1, Pros1, Prpf39, Prph, Prpsap2, Prr19, Prrg1, Prrg2, Prrg3, Prrt3, Prss35, Prss50, Prss56,
Prtn3, Prune2, Psd, Psmc3ip, Tep1, Ptf1a, Ptgis, Ptgs2os, Pth1r, Ptpn18, Ptpn22, Ptpn5, Ptpn7, Ptprt, Ptprv, Ptrh1, Ptx3, Pvalb, Pvr, Pvt1, Pxmp4, Pxylp1, Pycr1, Pym1, Pyroxd2,
Qrfpr, Qrfprl, Rab11fip1, Rab17, Rab19, Rab23, Rab27a, Rabggtb, Rad51ap2, Radx, Raet1a, Rag1, Rai2, Ramp2, Ranbp17, Ranbp3l, Rangrf, Rap1b, Rap1gds1, Rapgef4, Rarres1, Rasa2, Rasgrf1, Rasgrf2, Rasgrp4,
Rasl10b, Rasl2-9, Rassf5, Rassf6, Rassf7, Rbakdn, Rbbp6, Rbm43, Rbms2, Rbpms2, Rcan2, Rcbtb2, Rd3, Rdx, Reep3, Reep6, Ren1, Rere, Rerg, Rest, Rfx4, Rfx6, Rgr, Rgs10, Rgs22,
Rgs5, Rgs6, Rhbg, Rhcg, Rhoj, Rhpn2, Ribc2, Rilpl2, Rims4, Riox2, Ripply2, Rit2, Rlbp1, Rmp24, Rmst, Rnase4, Rnd2, Rnf144b, Rnf146, Rnf152, Rnf227, Rnf39, Rp1l1, Rpp21, Rpp25,
Rps23rg1, Rps6kc1, Rrp8, Rsph1, Rsph14, Rsph6a, Rspo4, Rtkn2, Rtn1, Rtp1, Rubie, Rxfp2, S100a2, S100a3, S100b, Cabp1, S1pr5, Sack1f, Sack1g, Sall1, Sardh, Sash1, Sbk2, Sbspon, Scarna13,
Scg3, Scg5, Scgn, Scn1a, Scn1b, Scn3b, Scn7a, Scube1, Sdk2, Sec16b, Sec24a, Sec62, Sema3f, Sema3g, Sema5a, Sema6b, Sla, Septin4, Serhl, Serinc2, Serpinb6b, Serpinb8, Serpinb9, Serpine1, Sertm2,
Sgcd, Sgip1, Sgk3, Sgo2b, Sgsh, Sh2d3c, Sh3bgr, Sh3bgrl2, Sh3rf3, Shd, She, Shisa3, Shld2, Shmt1, Shroom1, Shroom3, Sike1, Six1, Six5, Six6, Sla2, Slc10a6, Slc12a5, Slc12a6, Slc13a2,
Slc13a3, Slc15a1, Slc16a12, Slc16a9, Slc17a6, Slc17a7, Slc17a9, Slc18a2, Slc18b1, Slc1a6, Slc22a12, Slc22a21, Slc22a4, Slc22a8, Slc24a5, Slc25a15, Gda, Slc25a24, Slc25a34, Slc26a11, Slc27a2, Slc27a6, Slc28a3, Slc29a1, Slc29a2,
Slc2a4, Slc31a2, Slc32a1, Slc33a2, Slc34a2, Slc35b3, Slc35d2, Nat2, Slc38a11, Slc3a1, Slc41a3, Slc44a3, Slc45a2, Slc46a3, Slc49a3, Slc4a11, Slc4a5, Slc4a7, Rft1, Slc52a3, Slc5a1, Slc5a5, Slc60a2-ps1, Slc68a1, Slc6a13,
Slc6a2, Slc6a20a, Slc6a3, Slc7a11, Slc7a2, Slc7a7, Slc7a8, Slc8b1, Slc9a3, Slc9a4, Slc9b2, Slco1a5, Slco4a1, Slfn9, Slit3, Slitrk2, Slitrk3, Smad9, Smagp, Smarcc2, Smc1b, Smim1, Smim10l2a, Smim43, Smpdl3b,
Snai1, Snai3, Sncg, Sned1, Snora3, Snora44, Snora47, Snord96a, Snx15, Snx31, Snx6, Soat1, Sod3, Sost, Sostdc1, Sox14, Sox6, Sox7, Sp4, Sp6, Spaca1, Spaca6, Spaca9, Spag1, Spag17,
Spag5, Spag6, Spata13, Spata32, Spata4, Spata6l, Spats1, Spdyaos, Spef1, Spef1l, Spef2, Speg, Spidr, Spink2, Spmap2l, Spmip3, Spmip4, Spn, Spop, Spry1, Spry4, Sptbn4, Sqor, Srd5a2, Srl,
Sros1, Ssh3, Sst, St6galnac4, St6galnac6, St7l, St8sia5, St8sia6, Stac, Stag3, Stard10, Stard13, Stard8, Stbd1, Steap4, Stk32a, Stk33, Stmnd1, Ston1, Stox1, Stox2, Stpg4, Strn4, Stx11, Stx4a,
Stxbp1, Stxbp2, Suclg2, Sucnr1, Sulf1, Sult5a1, Suox, Susd5, Svop, Swap70, Syk, Synj2bp, Synpr, Sypl2, Syt12, Syt15, Syt5, Tac4, Taf3, Tafa3, Tagln, Tap1, Tapt1, Tbc1d1, Tbkbp1,
Tbx15, Tbx2, Tbx20, Tc2n, Tcaf2, Tcam1, Tcea3, Tceal3, Me1, Tcf20, Tcim, Tcirg1, Tdrd5, Tdrg1, Tdrp, Tead4, Tek, Tekt2, Tekt3, Tekt4, Tesc, Tex22, Tfap2c, Tfcp2l1, Tff3,
Tfpi2, Tgfb1i1, Tgfbi, Tgfbrap1, Tgm1, Tgm5, Thbs1, Them5, Thrsp, Thsd1, Ticam1, Tifa, Timp1, Timp4, Tjp2, Tlcd2, Tlcd4, Tle2, Tlr3, Tlx1, Tlx3, Tm4sf4, Tm6sf2, Tmc3, Tmc5,
Tmc6, Tmco4, Tmem106a, Tmem125, Tmem130, Tmem132e, Tmem139, Tmem14a, Tmem14c, Tmem150c, Tmem151a, Tmem17, Tmem217, Tmem221, Tmem232, Tmem233, Tmem268, Tmem269, Tmem37, Tmem38b, Tmem40, Tmem51, Tmem51os1, Tmem62, Tmem63a,
Tmem63c, Tmem72, Tmem89, Tmem8b, Tmem91, Tmie, Tmod2, Tnc, Tnfaip2, Tnfaip6, Tnfrsf18, Tnfrsf8, Tnfsf10, Tnfsf15, Tnfsf18, Tnip1, Tnip2, Tnnt2, Tom1l1, Tomm20l, Top6bl, Lcp1, Tph2, Tpm2, Tradd,
Traf1, Traf6, Traip, Trappc6b, Trf, Trh, Trhr, Trim15, Trim16, Trim17, Trim21, Trim25, Trim3, Trim63, Trim68, Trip6, Trpa1, Trpc4, Trpc5, Trpc7, Trpm6, Trpt1, Tsc2, Tsc22d1, Tshr,
Tspan12, Tspan2os, Tspan9, Tspo, Tspo2, Tspyl3, Ttc12, Ttc29, Ttc38, Ttc9b, Ttf2, Ttll6, Ttll9, Tuba1c, Tuba4a, Twist2, Twsg1, Txlnb, Tyro3, Uaca, Ubash3a, Ube2e2, Ube2o, Ucma, Ucp1,
Ugt8a, Uhrf1, Umodl1, Upb1, Upk1b, Upk2, Uqcrc2, Urb1, Uri1, Usp44, Vamp5, Vangl1, Vezf1, Vipr2, Vsig10, Vsir, Vstm2a, Vwa2, Vwa7, Wdr36, Wdr86, Wdr93, Wfdc1, Wipi1, Wls,
Wnt1, Wnt11, Wnt2b, Wnt5a, Wnt6, Wnt9b, Wsb2, Xpr1, Yap1, Zbp1, Zbtb34, Zbtb42, Zdbf2, Zfp105, Zfp185, Zfp282, Zfp286, Zfp346, Zfp35, Zfp365, Zfp385b, Zfp385c, Zfp438, Zfp459, Zfp488,
Zfp52, Zfp583, Zfp593, Zfp641, Zfp644, Zfp646, Zfp648, Zfp652os, Zfp709, Zfp783, Zfp811, Zfp819, Zfp866, Zfp872, Zfp92, Zfp941, Zfta, Zim1, Zkscan8, Zmynd10, Zswim2, Zyg11a

Set: H3K4me1 brain mm9
